microRNA set: positive regulation of mRNA cap binding (GO:1905612)
Species: Homo sapiens
Database: miEAA, GO Annotations indirect mature

microRNAs (36):
- hsa-miR-1-3p
- hsa-miR-1260b
- hsa-miR-16-5p
- hsa-miR-1915-3p
- hsa-miR-218-5p
- hsa-miR-3126-5p
- hsa-miR-3150b-3p
- hsa-miR-3189-5p
- hsa-miR-320a-3p
- hsa-miR-34a-5p
- hsa-miR-4467
- hsa-miR-455-3p
- hsa-miR-4716-3p
- hsa-miR-4723-5p
- hsa-miR-4758-3p
- hsa-miR-4784
- hsa-miR-520c-3p
- hsa-miR-5698
- hsa-miR-5699-5p
- hsa-miR-615-3p
- hsa-miR-6764-5p
- hsa-miR-6765-3p
- hsa-miR-6770-3p
- hsa-miR-6794-5p
- hsa-miR-6798-5p
- hsa-miR-6825-5p
- hsa-miR-6870-5p
- hsa-miR-6873-5p
- hsa-miR-6875-5p
- hsa-miR-7106-5p
- hsa-miR-7109-5p
- hsa-miR-7111-5p
- hsa-miR-744-5p
- hsa-miR-765
- hsa-miR-7845-5p
- hsa-miR-96-5p
